# PD005816

Organism: Homo sapiens
Source: Probes & Drugs

Targets (4):
- MAPK14 (mitogen-activated protein kinase 14): biochemical pActivity 7.92; cellular pActivity 6.91
- DDR2 (discoidin domain receptor tyrosine kinase 2): biochemical pActivity 6.31
- SRC (SRC proto-oncogene, non-receptor tyrosine kinase): biochemical pActivity 4.19
- MAPK9 (mitogen-activated protein kinase 9): biochemical pActivity 7.1
